HPS1 (Homo sapiens): relations recorded in curated interaction databases

HPS1 interacts with AMBRA1 (IntAct/BioGRID) [PMID 26186194, 28514442, 33961781]; DDA1 (BioGRID) [PMID 33961781]; FUZ (IntAct/BioGRID) [PMID 28514442, 33961781]; HPS4 (IntAct/HPRD) [PMID 12756248]; NEDD1 (BioGRID) [PMID 33961781]; PSEN2 (BioGRID) [PMID 21163940]; SALL1 (IntAct/BioGRID) [PMID 26186194, 28514442, 33961781]; SALL2 (IntAct/BioGRID) [PMID 26186194, 28514442, 33961781]; SLC27A2 (BioGRID) [PMID 26186194, 33961781]; TASOR (BioGRID) [PMID 26186194]; ZBTB10 (IntAct/BioGRID) [PMID 26186194, 28514442, 33961781].
HPS1 is in a complex with HPS4 (IntAct/CORUM) [PMID 12756248, 12847290, 14681455, 20048159, 23174301, 23247405 and 2 more].